piperine
Homo sapiens, DSigDB

Evidence: PubChem bioassay activity

Targets (15):
- ABCB1 (ATP binding cassette subfamily B member 1)
- AHR (aryl hydrocarbon receptor): Potency 0.6125 uM; AhR Potency (uM) 1.79394 uM; AhR Potency (uM) 2.16899 uM; Potency 2.169 uM
- ATAD5 (ATPase family AAA domain containing 5): Potency 11.5774 uM
- BRCA1 (BRCA1 DNA repair associated): Potency 8.9125 uM
- CYP3A4 (cytochrome P450 family 3 subfamily A member 4): Potency 12.5893 uM
- ESR1 (estrogen receptor 1): Potency 1.3713 uM; Potency 3.8571 uM
- HPGD (15-hydroxyprostaglandin dehydrogenase): Potency 15.8489 uM
- NFE2L2 (NFE2 like bZIP transcription factor 2): Ratio Potency (uM) 17.903 uM
- NPC1 (NPC intracellular cholesterol transporter 1): Potency 2.5119 uM
- NR0B1 (nuclear receptor subfamily 0 group B member 1)
- NR1H4 (nuclear receptor subfamily 1 group H member 4): Potency 54.9477 uM
- NR1I2 (nuclear receptor subfamily 1 group I member 2): Potency 28.1838 uM
- PPARG (peroxisome proliferator activated receptor gamma): Potency 43.7427 uM
- RAB9A (RAB9A, member RAS oncogene family): Potency 2.5119 uM
- SMN2 (survival of motor neuron 2, centromeric): Potency 14.1254 uM
